Organism: Homo sapiens
Source: Harmonizome dataset Reactome Pathways 2014
Set type: pathway

Genes (14):
CLP1, CPSF1, CPSF2, CPSF3, CPSF7, CSTF1, CSTF2, CSTF3, NCBP1, NCBP2, NUDT21, PABPN1, PAPOLA, PCF11

Set: Processing of Intronless Pre-mRNAs
Link: http://www.reactome.org/PathwayBrowser/#/R-HSA-77595
